Organism: Homo sapiens
Source: Enrichr library lncHUB lncRNA Co-Expression
Set type: genes whose expression correlates most with the named gene across public RNA-seq samples
Resource: https://amp.pharm.mssm.edu/lnchub/

Genes (100):
- AADAC (arylacetamide deacetylase)
- ABCB4 (ATP binding cassette subfamily B member 4)
- ABHD1 (abhydrolase domain containing 1)
- ACOX2 (acyl-CoA oxidase 2)
- ADCY10 (adenylate cyclase 10)
- ADH1B (alcohol dehydrogenase 1B (class I), beta polypeptide)
- ADH1C (alcohol dehydrogenase 1C (class I), gamma polypeptide)
- ADH4 (alcohol dehydrogenase 4 (class II), pi polypeptide)
- ADH6 (alcohol dehydrogenase 6 (class V))
- AGMO (alkylglycerol monooxygenase)
- ALAD (aminolevulinate dehydratase)
- ALAS1 (5'-aminolevulinate synthase 1)
- ALDH1L1 (aldehyde dehydrogenase 1 family member L1)
- ANG (angiogenin)
- ANKFN1 (ankyrin repeat and fibronectin type III domain containing 1)
- AOX1 (aldehyde oxidase 1)
- APOA5 (apolipoprotein A5)
- APOC4 (apolipoprotein C4)
- AQP9 (aquaporin 9)
- ASPSCR1 (ASPSCR1 tether for SLC2A4, UBX domain containing)
- C4BPB (complement component 4 binding protein beta)
- C8A (complement C8 alpha chain)
- CCDC196 (coiled-coil domain containing 196)
- CCL16 (C-C motif chemokine ligand 16)
- CDC5L (cell division cycle 5 like)
- CES5A (carboxylesterase 5A)
- CHODL (chondrolectin)
- CPB2 (carboxypeptidase B2)
- CTNNBL1 (catenin beta like 1)
- CUX2 (cut like homeobox 2)
- CYP2E1 (cytochrome P450 family 2 subfamily E member 1)
- CYP3A4 (cytochrome P450 family 3 subfamily A member 4)
- CYP3A43 (cytochrome P450 family 3 subfamily A member 43)
- CYP8B1 (cytochrome P450 family 8 subfamily B member 1)
- DCC (DCC netrin 1 receptor)
- DCXR (dicarbonyl and L-xylulose reductase)
- DRD1 (dopamine receptor D1)
- EPHX1 (epoxide hydrolase 1)
- FAM8A1 (family with sequence similarity 8 member A1)
- FKBP14 (FKBP prolyl isomerase 14)
- FKBP9 (FKBP prolyl isomerase 9)
- FMO3 (flavin containing dimethylaniline monoxygenase 3)
- FMO4 (flavin containing dimethylaniline monoxygenase 4)
- FUOM (fucose mutarotase)
- GALR3 (galanin receptor 3)
- GARS1 (glycyl-tRNA synthetase 1)
- GLUL (glutamate-ammonia ligase)
- GRHPR (glyoxylate and hydroxypyruvate reductase)
- HAO1 (hydroxyacid oxidase 1)
- HGD (homogentisate 1,2-dioxygenase)
- HJV (hemojuvelin BMP co-receptor)
- HLF (HLF transcription factor, PAR bZIP family member)
- HPD (4-hydroxyphenylpyruvate dioxygenase)
- HSD11B1 (hydroxysteroid 11-beta dehydrogenase 1)
- HYAL1 (hyaluronidase 1)
- IL27 (interleukin 27)
- ITM2A (integral membrane protein 2A)
- KCNU1 (potassium calcium-activated channel subfamily U member 1)
- LBX2 (ladybird homeobox 2)
- LRP6 (LDL receptor related protein 6)
- MBL2 (mannose binding lectin 2)
- MLXIPL (MLX interacting protein like)
- MTHFD1 (methylenetetrahydrofolate dehydrogenase, cyclohydrolase and formyltetrahydrofolate synthetase 1)
- NADK2 (NAD kinase 2, mitochondrial)
- NAGS (N-acetylglutamate synthase)
- NAV3 (neuron navigator 3)
- NUDT6 (nudix hydrolase 6)
- PAGE4 (PAGE family member 4)
- PECR (peroxisomal trans-2-enoyl-CoA reductase)
- PKD2L1 (polycystin 2 like 1, transient receptor potential cation channel)
- PLEKHA8 (pleckstrin homology domain containing A8)
- PPP1R3G (protein phosphatase 1 regulatory subunit 3G)
- PREB (prolactin regulatory element binding)
- PROC (protein C, inactivator of coagulation factors Va and VIIIa)
- RASL10B (RAS like family 10 member B)
- RGSL1 (regulator of G protein signaling like 1)
- RHBG (Rh family B glycoprotein)
- RTP3 (receptor transporter protein 3)
- RUNDC3B (RUN domain containing 3B)
- SAXO1 (stabilizer of axonemal microtubules 1)
- SERPINC1 (serpin family C member 1)
- SERPIND1 (serpin family D member 1)
- SLC16A11 (solute carrier family 16 member 11)
- SLC17A2 (solute carrier family 17 member 2)
- SLC25A42 (solute carrier family 25 member 42)
- SLC27A5 (solute carrier family 27 member 5)
- SLC2A2 (solute carrier family 2 member 2)
- SLC30A10 (solute carrier family 30 member 10)
- SLCO1B3 (solute carrier organic anion transporter family member 1B3)
- SLCO1B3-SLCO1B7 (SLCO1B3-SLCO1B7 readthrough)
- SMIM2 (small integral membrane protein 2)
- TECTB (tectorin beta)
- TEDDM1 (transmembrane epididymal protein 1)
- TERB2 (telomere repeat binding bouquet formation protein 2)
- TST (thiosulfate sulfurtransferase)
- TTPA (alpha tocopherol transfer protein)
- UGT1A4 (UDP glucuronosyltransferase family 1 member A4)
- UGT2B10 (UDP glucuronosyltransferase family 2 member B10)
- UPB1 (beta-ureidopropionase 1)
- ZNF648 (zinc finger protein 648)

Gene list: LINC01951
